Organism: Homo sapiens
Source: Human Phenotype Ontology gene annotations

Genes with this phenotype in their diseases (29):
- AGXT (alanine--glyoxylate aminotransferase): Primary hyperoxaluria type 1 (ORPHA:93598, occasional)
- CLCNKB (chloride voltage-gated channel Kb): Gitelman syndrome (ORPHA:358, occasional)
- DLG3 (discs large MAGUK scaffold protein 3): intellectual developmental disorder, X-linked 90 (OMIM:300850, 4/8)
- DMPK (DM1 protein kinase): Congenital-onset Steinert myotonic dystrophy (ORPHA:589821, occasional)
- DPH1 (diphthamide biosynthesis 1): Craniofacial dysplasia-short stature-ectodermal anomalies-intellectual disability syndrome (ORPHA:459061, occasional)
- DPH2 (diphthamide biosynthesis 2): Craniofacial dysplasia-short stature-ectodermal anomalies-intellectual disability syndrome (ORPHA:459061, occasional)
- EBF3 (EBF transcription factor 3): Distal deletion 10q syndrome (ORPHA:96148, frequent)
- ELN (elastin): Williams-Beuren syndrome (OMIM:194050)
- FAM20A (FAM20A golgi associated secretory pathway pseudokinase): amelogenesis imperfecta type 1G (OMIM:204690); Enamel-renal syndrome (ORPHA:1031, frequent)
- FDXR (ferredoxin reductase): multiple mitochondrial dysfunctions syndrome 9B (OMIM:620887, 1/1)
- FOXP1 (forkhead box P1): intellectual disability-severe speech delay-mild dysmorphism syndrome (OMIM:613670, 1/3)
- GON4L (gon-4 like): Li-Takada-Miyake syndrome (OMIM:621212, 1/1)
- HPSE2 (heparanase 2 (inactive)): urofacial syndrome type 1 (OMIM:236730)
- ITPR1 (inositol 1,4,5-trisphosphate receptor type 1): spinocerebellar ataxia type 29 (OMIM:117360, 1/1)
- KCNJ10 (potassium inwardly rectifying channel subfamily J member 10): EAST syndrome (OMIM:612780); EAST syndrome (ORPHA:199343, frequent)
- KDM6B (lysine demethylase 6B): neurodevelopmental disorder with coarse facies and mild distal skeletal abnormalities (OMIM:618505, 1/1)
- LRIG2 (leucine rich repeats and immunoglobulin like domains 2): urofacial syndrome 2 (OMIM:615112, 2/5)
- LRRC7 (leucine rich repeat containing 7): autosomal dominant intellectual developmental disorder 77 (OMIM:621415, 2/2)
- MLXIPL (MLX interacting protein like): Williams-Beuren syndrome (OMIM:194050)
- NPHP3 (nephrocystin 3): nephronophthisis 3 (OMIM:604387)
- POLRMT (RNA polymerase mitochondrial): combined oxidative phosphorylation deficiency 55 (OMIM:619743, 1/8)
- PTBP1 (polypyrimidine tract binding protein 1): STAD syndrome (OMIM:621495, 2/7)
- RNF125 (ring finger protein 125): Tenorio syndrome (OMIM:616260, 1/6)
- SLC12A3 (solute carrier family 12 member 3): Gitelman syndrome (OMIM:263800); Gitelman syndrome (ORPHA:358, occasional)
- SLC25A13 (solute carrier family 25 member 13): Citrullinemia type II (ORPHA:247585, occasional)
- SLC5A2 (solute carrier family 5 member 2): Familial renal glucosuria (ORPHA:69076)
- SMARCA2 (SWI/SNF related BAF chromatin remodeling complex subunit ATPase 2): blepharophimosis-impaired intellectual development syndrome (OMIM:619293, 1/14)
- ZMYM2 (zinc finger MYM-type containing 2): neurodevelopmental-craniofacial syndrome with variable renal and cardiac abnormalities (OMIM:619522, 1/19)
- ZMYM3 (zinc finger MYM-type containing 3): intellectual developmental disorder, X-linked 112 (OMIM:301111, 2/2)

Further genes annotated to more specific terms (9):
- FA2H (fatty acid 2-hydroxylase)
- AVPR2 (arginine vasopressin receptor 2)
- RNF168 (ring finger protein 168)
- KY (kyphoscoliosis peptidase)
- FOXP2 (forkhead box P2)
- BMP1 (bone morphogenetic protein 1)
- ADNP (activity dependent neuroprotector homeobox)
- AQP2 (aquaporin 2)
- PRKAR1B (protein kinase cAMP-dependent type I regulatory subunit beta)

Phenotype: Enuresis
Lack of the ability to control the urinary bladder leading to involuntary urination at an age where control of the bladder should already be possible.
Identifier: HP:0000805
Parent terms: is a Functional abnormality of the bladder
Child terms with annotated genes: Enuresis nocturna (11)
